Organism: Danio rerio
Source: ZFIN single-gene phenotypes, by affected structure or process
Aspect: zebrafish anatomy

Genes whose perturbation gives this phenotype (1):
- supt6h (SPT6 homolog, histone chaperone and transcription elongation factor): (aplastic) supt6h<sbu2/sbu2> ZDB-PUB-070629-6

Phenotype: somite 30
Posteriormost undifferentiated mesodermal component of early tail segment or metamere, derived from paraxial mesoderm; forms the myotome, sclerotome and perhaps dermatome.
Identifier: ZFA:0000157
Parent terms: is a somite
